# insulin receptor signaling pathway

Organism: Homo sapiens
Source: miEAA, miRPathDB GO Biological process mature

microRNAs (20):
hsa-miR-105-5p, hsa-miR-126-3p, hsa-miR-130a-3p, hsa-miR-133b, hsa-miR-135a-5p, hsa-miR-138-5p, hsa-miR-143-3p, hsa-miR-145-5p, hsa-miR-15b-5p, hsa-miR-182-5p, hsa-miR-184, hsa-miR-196b-3p, hsa-miR-200c-3p, hsa-miR-21-5p, hsa-miR-22-3p, hsa-miR-3177-3p, hsa-miR-339-3p, hsa-miR-33a-5p, hsa-miR-4761-3p, hsa-miR-497-5p
